Down Syndrome, Partial Trisomy 21
Homo sapiens, DisGeNET, all sources

UMLS: C0432416
Class: Disease or Syndrome

Score 0.3 or more (19):
CALCA, DCR, RCAN1, GATA1, GSTM2, CXCL8, MTHFR, NTF3, S100B, SLC19A1, SOD1, PRDX2, VIP, PRDX6, MIRLET7C, MIR125B2, MIR155, MIR99A, MIR802
